# uracil DNA N-glycosylase activity

Organism: Saccharomyces cerevisiae S288C
Source: Gene Ontology annotations
Aspect: molecular function
Evidence codes: IBA biological aspect of ancestor; IDA direct assay; IEA electronic annotation

Catalysis of the cleavage of the N-C1' glycosidic bond between the damaged DNA base and the deoxyribose sugar, releasing a free base and leaving an apyrimidinic (AP) site. Enzymes with this activity recognize and remove uracil bases in DNA that result from the deamination of cytosine or the misincorporation of dUTP opposite an adenine.

Genes annotated directly (1):
- UNG1 (uracil-DNA glycosylase): enables, IDA PMID:2644266; IEA; IBA

Identifier: GO:0004844
Synonyms: uracil-DNA glycosylase activity
Parent terms: is a deaminated base DNA N-glycosylase activity
